# ribosomal small subunit biogenesis

Organism: Rattus norvegicus
Source: Gene Ontology annotations
Aspect: biological process
Evidence codes: IBA biological aspect of ancestor; IEA electronic annotation; ISO sequence orthology; ISS sequence or structural similarity

A cellular process that results in the biosynthesis of constituent macromolecules, assembly, and arrangement of constituent parts of a small ribosomal subunit; includes transport to the sites of protein synthesis.

Genes annotated directly (7):
- Ak6 (adenylate kinase 6): involved in, IEA
- Ercc2 (ERCC excision repair 2, TFIIH core complex helicase subunit): acts upstream of or within, ISO
- Imp4 (IMP U3 small nucleolar ribonucleoprotein 4): involved in, ISS; IBA; IEA; ISO
- Ltv1 (LTV1 ribosome biogenesis factor): involved in, IEA; IBA
- Nob1 (NIN1 (RPN12) binding protein 1 homolog): involved in, IEA
- Npm1 (nucleophosmin 1): acts upstream of or within, ISO | involved in, IBA
- Rps6 (ribosomal protein S6): acts upstream of or within, ISO | involved in, ISS; ISO

Genes annotated directly: involved in, IBA (7):
Surf6, Rps12l4, Nom1, AABR07055527.1, Rps12l5, AABR07025089.1, Rps12l10

Genes annotated directly: involved in, ISS; ISO (22):
Rps3a, Utp3, Pdcd2, Utp11, Rps19, Rps27a, Rps8, Rps24, Rps5, Rps15a, Rps4x, Rps28, Rps13, Pno1, Rps11, Rps14, Rps23, Snu13, Rps17, Fbl, Rps16, Rps27

Genes annotated directly: involved in, ISS; IEA; ISO (5):
Fsaf1, Noc4l, Nop58, Tbl3, Utp15

Genes annotated directly: involved in, ISO (14):
- Aatf (apoptosis antagonizing transcription factor)
- Dhx37 (DEAH-box helicase 37)
- Heatr1 (HEAT repeat containing 1)
- Imp3 (IMP U3 small nucleolar ribonucleoprotein 3)
- Krr1 (KRR1 small subunit processome component)
- Mphosph10 (M-phase phosphoprotein 10)
- Ngdn (neuroguidin)
- Rcl1 (RNA terminal phosphate cyclase-like 1)
- Riok2 (RIO kinase 2)
- Rps15 (ribosomal protein S15)
- Rps25 (ribosomal protein s25)
- Utp14a (UTP14A small subunit processome component)
- Utp4 (UTP4 small subunit processome component)
- Utp6 (UTP6 small subunit processome component)

Genes annotated directly: involved in, IEA; ISO (23):
Bms1, Dimt1, Dnttip2, Emg1, Exosc10, Fcf1, Mettl17, Nat10, Nol7, Nop14, Nop56, Pwp2, Riok1, Rps19bp1, Rrp36, Rrp7a, Rrp9, Utp18, Utp20, Wdr3, Wdr43, Wdr46, Wdr75

Genes annotated directly: involved in, IBA; ISO (4):
- Wdr36 (WD repeat domain 36)
- Nol6 (nucleolar protein 6)
- LOC120097492 (uncharacterized LOC120097492)
- Rps9l1 (ribosomal protein S9 like 1)

Genes annotated directly: involved in, ISS; IBA; ISO (10):
Rps12l8, Rps12l7, Rps12l1, Rps12l2, Rps7, Rps12l12, LOC100364427, Rps12, LOC120100003, Rps9

Further genes annotated to more specific terms (50):
Fau, LOC120101650, Dcaf13, AC105531.1, Rps28-ps5, Rps16l1, Nol10, Rps19l3, Nop9, Mettl15, Xrcc5, Pop1, Rps28-ps4, Utp23, Prkdc, Rpp40, Bysl, Abt1, Snu13l1, Srfbp1, Gtf2h5, Ddx52, Rps10, Rpsa, Rps2,
Noa1, Kri1, Slx9, Tsr1, LOC120093118, Rps13l1, Lsm6l1, Riok3, Pdcd11, Utp25, Mcat, LOC120095010, Nol11, Rbfa, Tfb1m, Rps16-ps7, LOC102548369, Rps21, Lsm6, Rcc1l, Rps19l4, Nsun4, Eral1, Rrs1, LOC100359505

Identifier: GO:0042274
Synonyms: ribosomal small subunit biogenesis and assembly
Parent terms: is a ribonucleoprotein complex biogenesis; part of ribosome biogenesis
Child terms with annotated genes: ribosomal small subunit assembly (27); maturation of SSU-rRNA (65)
